# Activated memory B cell, Blood

Organism: Homo sapiens
Source: CellMarker 2.0
Tissue: Blood
Condition: normal

Marker genes (12):
- ITGAX (integrin subunit alpha X): experiment (PMID 31968262)
- POU4F1 (POU class 4 homeobox 1): experiment (PMID 31968262)
- FCER1G (Fc epsilon receptor Ig): experiment (PMID 31968262)
- STAC3 (SH3 and cysteine rich domain 3): experiment (PMID 31968262)
- DHRS9 (dehydrogenase/reductase 9): experiment (PMID 31968262)
- FCRL4 (Fc receptor like 4): experiment (PMID 31968262)
- CD86 (CD86 molecule): experiment (PMID 31968262)
- TBX21 (T-box transcription factor 21): experiment (PMID 31968262)
- AICDA (activation induced cytidine deaminase): experiment (PMID 31968262)
- ZEB2 (zinc finger E-box binding homeobox 2): experiment (PMID 31968262)
- KREMEN2 (kringle containing transmembrane protein 2): experiment (PMID 31968262)
- HES4 (hes family bHLH transcription factor 4): experiment (PMID 31968262)

Papers: Memory B Cell Activation, Broad Anti-influenza Antibodies, and Bystander Activation Revealed by Single-Cell Transcriptomics. Cell reports 2020 (PMID 31968262)
